Organism: Xenopus tropicalis
Source: Alliance of Genome Resources disease annotations
Evidence codes: IEA electronic annotation

Associated genes (1):
- setx (senataxin): implicated via orthology, IEA based on SEN1 (Sce), SETX (Hsa), Setx (Mmu)

Disease: amyotrophic lateral sclerosis type 4
An amyotrophic lateral sclerosis with juvenile onset that has material basis in mutation in the SETX gene on chromosome 9.
Identifier: DOID:0060196
Synonyms: ALS 4; ALS4; amyotrophic lateral sclerosis 4; dHMN with upper motor neuron signs; distal hereditary motor neuronopathy with pyramidal features; distal hereditary motor neuropathy with pyramidal features
Parent terms: is a Juvenile Amyotrophic Lateral Sclerosis
